Compound: PPTN
Species: Homo sapiens
Database: Probes & Drugs

Targets (46):
- ADGRF1 (adhesion G protein-coupled receptor F1): cellular pActivity 5.49
- ADRA1B (adrenoceptor alpha 1B): biochemical pActivity 5.49
- ADRA2A (adrenoceptor alpha 2A): biochemical pActivity 5.6
- ADRA2B (adrenoceptor alpha 2B): biochemical pActivity 5.59
- ADRA2C (adrenoceptor alpha 2C): biochemical pActivity 5.58
- ADRB2 (adrenoceptor beta 2): cellular pActivity 5.36
- ADRB3 (adrenoceptor beta 3): biochemical pActivity 5.34
- AGTR1 (angiotensin II receptor type 1): biochemical pActivity 5.2; cellular pActivity 5.2
- CHRM2 (cholinergic receptor muscarinic 2): cellular pActivity 5.38
- CHRM5 (cholinergic receptor muscarinic 5): biochemical pActivity 5.66
- CYSLTR1 (cysteinyl leukotriene receptor 1): biochemical pActivity 6.44
- DRD1 (dopamine receptor D1): biochemical pActivity 5.0
- DRD3 (dopamine receptor D3): biochemical pActivity 5.57; cellular pActivity 5.17
- DRD5 (dopamine receptor D5): biochemical pActivity 5.76
- EGFR (epidermal growth factor receptor): biochemical pActivity 5.34
- FPR1 (formyl peptide receptor 1): cellular pActivity 5.25
- FPR3 (formyl peptide receptor 3): cellular pActivity 5.42
- GPR119 (G protein-coupled receptor 119): cellular pActivity 5.47
- GPR183 (G protein-coupled receptor 183): cellular pActivity 5.36
- GPR35 (G protein-coupled receptor 35): cellular pActivity 5.44
- HTR1A (5-hydroxytryptamine receptor 1A): biochemical pActivity 5.4
- HTR1B (5-hydroxytryptamine receptor 1B): biochemical pActivity 5.94
- HTR1D (5-hydroxytryptamine receptor 1D): biochemical pActivity 5.92
- HTR5A (5-hydroxytryptamine receptor 5A): biochemical pActivity 5.62
- HTR7 (5-hydroxytryptamine receptor 7): biochemical pActivity 5.48
- INSR (insulin receptor): biochemical pActivity 5.37
- NTSR1 (neurotensin receptor 1): biochemical pActivity 5.11
- OPRD1 (opioid receptor delta 1): biochemical pActivity 5.56; cellular pActivity 5.56
- OPRK1 (opioid receptor kappa 1): biochemical pActivity 5.29
- P2RY14 (purinergic receptor P2Y14): cellular pActivity 8.66
- PDE1A (phosphodiesterase 1A): biochemical pActivity 4.75
- PDE1B (phosphodiesterase 1B): biochemical pActivity 4.75
- PDE1C (phosphodiesterase 1C): biochemical pActivity 4.75
- PDE2A (phosphodiesterase 2A): biochemical pActivity 4.06
- PDE3A (phosphodiesterase 3A): biochemical pActivity 4.29
- PDE3B (phosphodiesterase 3B): biochemical pActivity 4.29
- PDE5A (phosphodiesterase 5A): biochemical pActivity 4.42
- PTGER3 (prostaglandin E receptor 3): biochemical pActivity 5.03
- PTGS2 (prostaglandin-endoperoxide synthase 2): biochemical pActivity 5.06
- SIGMAR1 (sigma receptor chaperone 1): biochemical pActivity 5.93
- SLC18A2 (solute carrier family 18 member A2): biochemical pActivity 5.47
- SLC6A2 (solute carrier family 6 member 2): biochemical pActivity 5.49
- SLC6A3 (solute carrier family 6 member 3): biochemical pActivity 5.74
- SLC6A4 (solute carrier family 6 member 4): biochemical pActivity 5.16
- SSTR4 (somatostatin receptor 4): biochemical pActivity 5.28
- TMEM97 (transmembrane protein 97): biochemical pActivity 5.96
